intracellular pH elevation
Xenopus laevis, Gene Ontology annotations

Any process that increases the internal pH of a cell, corresponding to a decrease in hydrogen ion concentration.

Identifier: GO:0051454
Synonyms: cell pH elevation; cellular alkalinization; elevation of cellular pH; intracellular alkalinization; pH elevation in cell
Parent terms: is a regulation of intracellular pH
Child terms with annotated genes: lysosomal lumen pH elevation (2)
Aspect: biological process
Evidence codes: ISS sequence or structural similarity

Genes annotated directly (1):
- cftr.L (cystic fibrosis transmembrane conductance regulator L homeolog): acts upstream of or within, ISS

Further genes annotated to more specific terms (2):
- slc7a11.L (solute carrier family 7 member 11 L homeolog)
- slc7a11.S (solute carrier family 7 member 11 S homeolog)
